STC1 (Homo sapiens): relations recorded in MSigDB transcription factor motif sets

STC1 has its expression controlled by ALX1; CEBPA; CEBPB; CEBPD; CEBPG; DDIT3; FOXO4; GATA1; GATA4; GATA6; GCM1; GFI1; HAND1; HIF1A; HNF1A; HOXA4; HSF1; HSF2; JUN; LEF1; MAZ; MECOM; MEF2A; MYB; NF1.
STC1 has its expression controlled by PAX4; PITX2; POU2F1; PRRX2; PTF1A; RUNX2; SOX5; SOX9; SRY; STAT1; STAT5A; STAT5B; STAT6; TCF3; TP53; TRAF4; VDR; VSX1; ZEB1; ZHX2.